Organism: Homo sapiens
Source: Rat Genome Database disease ontology annotations
Evidence codes: EXP inferred from experiment; IAGP association of genotype and phenotype

Genes annotated directly (1):
- HLCS: EXP from CTD; IAGP from ClinVar; IAGP from OMIM; 21 more

Disease: holocarboxylase synthetase deficiency
A multiple carboxylase deficiency that involves a deficiency in holocarboxylase synthetase.
Identifier: DOID:859
Synonyms: biotin-(propionyl-CoA-carboxylase) ligase deficiency; Early Onset Biotin Responsive Multiple Carboxylase Deficiency; Early Onset Combined Carboxylase Deficiency; HLCS Deficiencies; HLCS Deficiency; Holocarboxylase Synthetase Deficiencies
Parent terms: is a multiple carboxylase deficiency
